organelle (part 4 of 4)
Homo sapiens, Harmonizome dataset GO Cellular Component Annotations 2015

Organized structure of distinctive morphology and function. Includes the nucleus, mitochondria, plastids, vacuoles, vesicles, ribosomes and the cytoskeleton, and prokaryotic structures such as anammoxosomes and pirellulosomes. Excludes the plasma membrane. (Gene Ontology, GO_0043226)

Link: http://amigo.geneontology.org/amigo/term/GO:0043226
Set type: cellular component

Genes, continued:
CEP41, ENOPH1, BCL9L, GRSF1, THOC5, CHD9, PIP5K1A, XRCC4, RSBN1L, TSGA10, LIPE, PLCH1, NOL11, EGLN3, MRPS18B, ST3GAL6, CKAP2, SP5, ZNF518B, NFIB, ZNF687, NDUFAF3, OSR2, PSMD2, ZNF844,
DHCR24, PURG, CAV1, TRH, PLRG1, TDP1, MNDA, UBE2I, DDIT4, CDC5L, GPN1, ZNF93, ZBTB7A, TTC3, ZNF226, TRPV6, SKIDA1, IRF9, KLK6, DCXR, SCARB2, RBM19, CRMP1, POU4F2, RBBP7,
C16orf46, ASB10, SYN1, ZFPM2, SHMT1, TIMM8A, EPM2AIP1, TMEM106A, HES1, CMPK2, SNAPC2, COP1, ZBTB41, CSNK1A1, CSNK2A1, CTSS, PLEKHA3, USP18, KATNB1, CRIPAK, PPIAL4A, TRPC7, PLP2, PLIN5, RAB6C,
ATG14, PATL2, ZNF665, STX1A, ECM1, ZNF214, S100A1, CBLN3, C8A, HOXD8, CD79B, DNASE1L3, MVP, EVPL, GTF2H5, SP9, NIPBL, SMIM24, PHEX, FRMPD4, SEC14L1, ALDH1B1, PLCG2, SLC13A2, IDH3B,
SYNPO2L, NDUFB7, ARHGAP22, MORC1, CBX6, LRRC26, PRAME, NOP10, TAS2R16, BARX2, CPLX2, SCNN1G, TNFRSF1A, ALOX12, PCARE, RPS6KA1, AFG2A, PTBP3, RPP40, SIRPA, SHROOM3, ZNF669, DTX1, AKT2, TYRP1,
MICOS10, NEK11, PRELID1, PDHA1, CDKN1C, ODAD2, ALG9, UNC119B, LRRC57, ZNHIT6, ESRP2, ADH5, PIBF1, CHD1, PEX7, LMBRD1, SERINC5, DHRS1, MLANA, MARK3, KRT35, PM20D1, TIAM2, USP11, INO80C,
NLRP4, CDC73, CRX, CD7, AGBL2, SACK1G, WDR35, RAB3C, AP3M2, LANCL2, ZNF567, PTMA, IGLL1, GATAD2A, NUP37, NOL9, BHLHA9, TRMT5, B2M, NCBP1, ZNF316, NR2F6, FUCA2, DEGS1, SSB,
ASCL3, RPL10A, LPCAT2, HOXB5, MT1A, PARD6B, ZNF540, POU2F2, C1D, RPS6KA5, SSX2IP, KRT33B, STK3, ZHX2, RHO, QRSL1, SRA1, PLA2G12A, ZNF883, HIVEP3, GPNMB, RECQL5, HOXA10, ICAM3, PAX1,
ENPP4, KPNB1, CTNNA1, CNST, SLFN11, EGR1, MBD2, GCH1, MEIS2, DUSP8, PLEK2, PPTC7, YARS2, HPRT1, POLA1, BPI, PRNP, RRP1, IMPA1, INTS3, ZNF142, SMARCA4, RIF1, LBH, SSBP1,
NCS1, TRIM23, ZNF277, RNF169, ACTR8, ZNF19, CD300A, TMEM43, BMP5, NOTCH1, HSPA9, DYNC1I1, PARVB, PFDN4, MAK, ZNF846, PIAS1, CLDN19, PAK1, SERTAD4, PITX1, ZNF713, VPS37A, NSA2, VEZF1,
AGL, CCDC30, GLMP, HMGA2, CCNF, NFKBIB, DTYMK, RAB3D, ZNF236, PSEN1, ID2, CILK1, PTF1A, MCAT, ZNF561, CSTB, EBPL, FAM171A1, TUBA3E, PTPN20, NCOA3, FOSL1, CRB3, KLHL12, KITLG,
YLPM1, AP1G2, MICU3, GINS1, CRY1, IRX2, ATG16L1, PREP, SERPINB8, CAV3, APBA1, ZMAT2, MRM1, FBXO43, ARID3B, ZNF827, NTF4, GNG4, STARD3NL, ICAM2, SPEF2, KRT78, SFT2D2, PCCB, ARL6IP5,
SMARCA5, NXT2, PLEKHA7, RPL35, FAM107A, RAX, RAB11FIP2, PERM1, B3GALNT2, VENTX, KIF19, NLRP5, FIBP, NDE1, RPL6, KCTD5, ARRDC3, MFAP4, FOXG1, GOLGA1, HLA-F, LRRC45, CYP8B1, CNOT1, MRPL40,
TOMM70, RHOA, MCM10, RSBN1, FBLN5, UBE2NL, RNF40, IDH2, RRAS2, HPX, CAD, EEF1E1, ACRV1, NTN3, TMEM186, SDCBP2, AVIL, IFNGR2, SCO2, RAD51, CA6, ELF2, NEU4, NIPA2, EMD,
CAPRIN2, CHIC2, TXNRD3, RSAD1, FRMPD2, SPHK1, NTAQ1, CD33, CCDC51, AP1S1, SPON2, GARS1, CEP128, SUDS3, MAPKAP1, UBXN2B, FKBP4, WBP11, MTA3, FGFR3, IRF5, ZNF618, OGG1, ZNF696, CD2AP,
SDHAF2, TRDN, ABCA13, MOCS2, CENPB, TJP1, ERBB4, JAK1, AQR, TGM1, ZC3H15, PTGR3, MYCBP2, CEP350, PLGRKT, VMP1, ASTN1, LAT, ZBTB12, MIA3, PRKCI, UPRT, TIMM23, NCAPD2, NOL4,
UFL1, MXI1, EFCAB13, DNAAF11, SRRM4, CCDC28B, KRT13, IFT70A, OBSCN, NEK8, MAF1, AFM, FAM81B, LGALS1, PTPRK, TIGD5, MZT2A, DCX, ZNF735, TFB2M, NR1H2, COMMD1, KAT2B, CPED1, UBOX5,
ETV3L, PFN3, PTH1R, SUCLG1, GALNT16, IGFBP6, CCDC22, GRXCR1, CD207, SNRPD1, CEP78, DTD1, SPO11, URB2, AREG, DEDD, DSTN, PRKAR2B, DLX2, PM20D2, KLHDC2, MZF1, FBXO7, MVK, NT5C,
RPS3, ZFP2, PLOD2, ATXN7, CEP120, KRT36, DFFA, LIN28B, CSPG5, PATZ1, AICDA, NFE2, ARID1A, SCFD1, HEXA, MARCHF5, SPAG4, MXD4, PSMC5, ACTR3C, RALA, UGDH, PCIF1, ASRGL1, DLX3,
CAMTA1, FOXS1, ZNF660, TRERF1, KPNA6, LRWD1, SCIN, CPNE5, SPMIP6, KAT6A, BLM, SPMIP4, ARIH2, ZC4H2, BNIP1, FOXD4L5, STK17B, SERF2, NFAT5, PLVAP, CXCL14, CES2, ESR2, CREB5, QPRT,
AKR1B10, PROM1, MAP2K2, RAD51AP1, ZNF141, KAT14, APOB, AIPL1, ZNF195, DIS3L, DPPA2, MSX1, UTP15, CNN1, LMAN2, TNFRSF1B, REC8, SLC5A8, AVP, RPAIN, ERCC6, EGF, UQCRC2, GARIN3, MYH6,
HYAL2, CLTB, SMCP, ZNF461, ZYX, GNAT2, QSOX1, DIP2A, MICALL2, SYCP3, HSD17B11, SSH3, DAZ2, CEP97, P4HA2, ATAD2B, NANS, VASN, HLA-DOB, PLD1, CD300LG, RNF2, ZNF785, SPEG, UPK1A,
FAM9A, TEX264, HABP4, COX5A, ASAH2, NPC1, DHX29, POU3F3, SP7, HDAC3, HIPK4, STOM, MAPRE1, SNRPD2, LCA5, ACOXL, OCLN, GCC2, SGCZ, TUBGCP2, STRADB, SLC25A36, SELE, TUBGCP3, PKP4,
EVC, AOX1, ATP13A2, PTPRA, ZNF572, DDAH1, CHMP5, WASF2, CLDN11, PNISR, NBEAL2, ANGPTL1, TRMT61A, BACE1, PCNP, SPANXB1, KDM8, DAZAP2, LGR6, REG1B, PNRC2, CABYR, AAAS, CEP104, DRD2,
C5orf46, FKBP5, MTARC2, ZFP64, ALX3, RAB7A, CCAR2, AP4B1, UMPS, ATP8A2, PDE9A, NR1I3, EBF1, PAFAH1B3, SECISBP2, ACSM6, KIFAP3, CCNB1, RNF6, PRKCZ, FGF10, VPS36, HSPA5, VAPA, SLC40A1,
FOXA3, PSMC1, ZNF234, HFE, EIF2AK3, AQP8, DPF2, PRRX2, HACL1, SUFU, ZNF511, RIT2, ZNF556, ZNF57, RIPPLY2, ZIC4, DNAJC17, RPS7, GCDH, PSMC3IP, SPESP1, HNRNPUL1, SPARCL1, BPTF, UGT1A6,
RBM15B, TF, CYB5R2, CRIPTO, TBC1D2, ADARB1, FOLR1, SURF6, GUCA2B, RAP1GAP2, USP29, ZNF620, RCOR2, UBE3B, ASPNAT, SVIL, CD248, CCN3, EXOSC5, PSME3IP1, SPANXC, TFF3, SNX2, RRP1B, LAIR1,
ALKBH1, TMEM160, ACAA2, TARBP2, MRPS22, RBPJ, GSX2, RALGDS, FBXL14, BDP1, SRSF1, STX16, AREL1, CFI, MBNL1, ARMS2, SETD1A, OAS3, ADCK5, B3GNT1, LPIN3, REEP4, UGT1A1, NEDD4L, RGMA,
NOA1, NFRKB, MEF2D, CFHR1, PLAA, LAMB1, MSLN, PTGS1, NUDT14, COX7A1, MUC7, PIGR, TRIP12, PYCR1, GLI4, RELA, CEP131, ZNF688, POLR2L, NPAS2, CPVL, RAMP3, KCNE1, CPSF7, GPAT4,
ALG1L1P, AATF, CD79A, SND1, NUCB1, TRIM41, SEC14L3, NXNL1, WRNIP1, GP6, A1BG, CRISP1, ERCC8, HDAC6, CEP152, BARHL1, LRRC59, PIP5K1C, CHMP4A, OLR1, EEF1G, TRMT10A, P3H4, H2BC14, HADH,
ZXDB, HINT3, EVI5, IRAG1, CENPH, PTCD1, PSMB2, PAN3, USP17L11, LBX2, PRDM2, MSC, TSNAX, ZNF438, SH3BP4, MRPL51, TAF1A, PEX6, SNRPD3, SIM1, RNF11, KCNE2, PIGZ, DNAJC5, OFD1,
HARBI1, BECN1, SCAI, CLIC3, ESAM, COPZ2, RUSC2, SEC16B, PTPA, NARS2, SV2C, TSTD1, HPR, PRKG1, SCARB1, EYS, SASS6, SDHD, HCFC1, NDUFV2, RFLNB, FBXO2, TRIM9, ZDHHC1, NEIL2,
ZNF597, NHLH1, CCDC78, RPE65, PTPN1, SMARCD3, NENF, EML2, NACA2, CFAP58, ZNF41, DMXL2, SYTL3, OXA1L, ATP8B3, AK1, TSR1, NRG1, NUB1, IL37, SFTPC, YWHAB, CDYL2, NEK3, DNAJB4,
FRMD4A, GRINA, MRPL37, RRM2B, FRMPD1, ABCD1, RNGTT, TGIF2LY, HMG20B, MBD5, HIPK2, AMY2B, LMTK1, FILIP1, ELMOD1, MGAT2, F5, TET1, TTC21B, RAB2B, TMC6, FRMD6, RTCB, GP5, KLF12,
PDE8A, SEMA4F, PSMB9, NXN, FAM170A, RMI1, SOST, TRIB2, YBX1, NFIX, SSX7, HLA-DRB1, APAF1, GTF2E1, KALRN, SLC26A6, RHOXF2, POLR1F, KIAA0319, GNL3L, ODAM, ESRP1, KRT6C, ZNF281, LSR,
KCNK9, NFYB, GOLGA6B, ARRDC2, TRAPPC3L, SMAD3, TCF7, ADCK2, NPFFR2, FSCN2, TRIM63, MFGE8, NRP1, PCNA, PYGM, VILL, ABCB1, GNB1, TUBB2B, EXOSC2, ZNF527, SMARCB1, ATPAF1, THYN1, PKIA,
HES6, PIP4K2A, STAU1, MOAP1, PCDHB4, SELENOP, STIL, DBN1, TRMT112, TPMT, TRIM24, POTEJ, NCAPH2, S100B, TRAPPC11, DR1, KLKB1, HOXA7, CACNA1F, GMNN, COMMD8, NRL, OVOL2, MIPOL1, SEPTIN4,
PSME1, RNF139, SNAPC3, BHLHE22, SLC12A1, TBX18, PVALB, BPNT2, ZCCHC17, ERGIC2, ZFP62, TRAPPC9, PRKN, C1QTNF5, GPLD1, DISC1, RTN2, DYSF, CRB2, ZNF114, RUNX3, KCNN2, CTNNBIP1, ZBTB7B, PAICS,
SDHA, EFNB1, PSG4, UBQLN4, SRI, CYC1, PYURF, ZNF98, SENP7, TH, MTF2, PRDM7, ERI3, APBB1IP, SIPA1, ERCC6L, COX15, TSN, TYRO3, FHL3, ITGB1BP1, G6PD, WAPL, GEM, NFKB2,
DEUP1, MTOR, NOCT, DCTN2, MYOT, HLCS, GAK, CREB3L2, TREML1, PCDHGC3, CD82, CYBB, TMEM214, PRDX5, SPCS3, SYF2, RPS6, BPIFA2, YWHAZ, KDM7A, GNPAT, HYPK, TBC1D25, ATP6V1D, CEP44,
USB1, RARA, CHUK, RAB23, EBF2, RNPS1, ZC3H12D, RPS15A, NUGGC, C2CD3, USP14, ATRX, FDXR, NABP2, DDX17, PITPNA, ANGPT1, POLR1E, SNX29, HNRNPM, BAG5, MASTL, TSEN54, ZNF565, POLR2D,
ACRBP, NSUN2, BCKDK, TFDP2, RPL24, TMX3, GBP4, H2AZ1, HLA-DRB5, GCHFR, PIAS2, ZNF138, SERTAD3, EIF2D, ITGA8, IRX5, GFPT1, COQ7, ITPRID2, ZNF275, LEF1, RPS24, ZNF35, ZMYM4, ACHE,
ZNF181, ACAD9, BRK1, HES7, P4HA1, ING4, KRT12, KPLCE, EPB41L5, DRC7, CCDC8, HACD2, UMOD, SLA, EEF1B2, SPTB, PRSS1, CTSO, MSL3, LIMS2, SOX8, NUDT2, TFCP2L1, POLR2G, MDFI,
SELENOF, CDK12, HOXA4, PIK3R2, FUT6, LSP1, PLAGL2, FAH, ZNF75A, GTF2I, PRPF3, DND1, CSDC2, SLAMF1, NME6, SPIDR, MYOZ2, RAB4A, GFRA4, ANKRD27, TOM1L1, AP1AR, MAP1LC3B, NTMT2, CACNA2D1,
IKBKE, PDIA3, RFC4, RDH10, DNAJC4, SURF2, ENDOD1, FOXE3, CNOT12, CANX, GSTM3, PRR11, MAPKAPK3, CISD1, KLHL21, ABCD2, DYRK4, LAS1L, DCAKD, CIMIP2A, AFAP1, HSH2D, YES1, ETV6, TOX,
RSAD2, HJURP, MTCH2, GYG1, NUF2, PMPCA, MED30, PPP1R8, FBXW7, GNPDA2, RASGRP1, RSPO1, MAGEA10, LATS2, WNT5B, SPNS1, JMJD8, IDI1, BCL2L10, CADM1, FSTL3, DHX57, PLEC, POLR1B, ZSCAN5B,
BHMT2, FANCG, CD93, ZNF136, CEP95, TSPAN4, CSKMT, PDS5B, HIF1AN, CLIP3, CBY1, AKAP3, SMTN, SH3PXD2A, MLYCD, CAND2, RAB35, CLN3, HMGN5, ZNF514, TP53INP2, PSMG1, MOBP, NKX2-6, ITM2B,
NR4A2, BBS2, GCN1, SFRP4, TBP, ZFP36, ZNF615, RDH16, NSMCE2, THBS2, ANXA7, PDLIM7, THEM4, ALDH1A1, MUM1, CDKN2C, CREB3L4, SPRR3, KCNK1, TUBG2, TXNDC5, CHMP4B, SLF1, CYP27B1, D2HGDH,
TMC4, PTGR2, SNX13, GEMIN5, RFC1, CZIB, NDUFB5, ATP5PF, ZNF528, TLE1, ARGLU1, ZFAND2A, SUPT5H, ZNF140, SERPINE2, RBM6, BCAT1, BAX, IPMK, CR2, RAMAC, CIC, FMR1NB, ZNF331, SLC25A17,
SRY, FSHB, ZDHHC17, TCHP, IGFBP3, TRMT10C, POLE3, TMEM59, GNPDA1, ZNF117, ATOH8, HYDIN, ATCAY, GGCT, NOBOX, ZXDA, GP2, ZNF2, POU6F2, SVOP, COTL1, AP2M1, KATNA1, OXR1, KLHL5,
COXFA4L3, TAX1BP1, RAVER2, TRAPPC2, PRSS3, EDRF1, TCL1A, HEPACAM2, KRT38, IREB2, GNAQ, MAMSTR, NELFE, RPS20, ST3GAL1, ZNF284, TIMM10, API5, EID3, SGMS1, XDH, FNDC11, RPSA, ZFP92, LGALS14,
DHX16, EXOSC7, TRMU, POFUT1, ABL2, PGAM1, CCN5, CAMLG, RAB27A, ADGRE5, DSC1, PLEKHF2, ROBO4, HDGFL2, SS18L1, DMBT1, JCHAIN, SAMD9, DUSP21, ZNF257, FAM32A, RPLP1, NCOA5, CNFN, APBB3,
GLUD1, CHCHD3, SIRT6, RAD51D, BEST2, FBXO38, SLC37A4, TPM4, SNTG1, ELOA, TIMELESS, GRIN2A, SEPSECS, CDK5, MAGI3, ZZZ3, YAF2, ATP6V1A, PHYKPL, MVD, PELP1, DCK, MCM8, PYGL, NUCLEOLIN,
DUSP22, ASZ1, TP53I3, RAB4B, BCL2L2, ADAM15, OXNAD1, AIM2, SPPL3, EXOSC9, ANKAR, RAPSN, CERT1, ERRFI1, OVGP1, BMAL2, SS18, MYRIP, PGD, MAGEE1, SPZ1, DHX30, ZIC2, GPT, PSMB8,
ANK3, HSD3B2, TRIB3, MT3, PLCZ1, TBC1D32, MTPN, SEPTIN9, MGAM, DNAJB6, HDAC1, ITGB8, CENPE, ZDHHC3, ATXN3, DENND6A, ANXA1, H3-4, MAN1C1, SLC25A26, RCN1, CEP85, ZBTB9, TGFBI, ANAPC11,
SLC22A13, ETV4, TMEM165, ELK1, RPS6KA2, SLC3A1, ABCD3, PUDP, EDN1, BEX5, BPNT1, ZNF491, MICU2, DLX6, CSTF1, SF3B1, PDE1A, MMP24, AKAP8L, HNRNPK, CD58, SH3BGRL3, LTC4S, ZNF415, INPPL1,
TEAD1, ODF2, TYK2, LST1, ITGAM, FCHO1, DSP, ZEB2, E2F7, ABLIM2, CHST4, KHK, AGFG1, AP4E1, ZC3H7B, H2BC17, HES4, SMC3, MARCHF3, TRIM21, LFNG, TRIP10, EPB42, EPN2, ENDOV,
SERPINA6, ADIRF, MT1X, THRAP3, AP2A2, TCHH, CNOT2, MICALL1, EEF1A1, MED27, PPP1R16B, CLINT1, KNTC1, C2orf42, SETD7, DMD, SETD2, ACP1, PPP1R7, MPPE1, EYA2, ZEB1, RAD54L2, FOXI2, TOMM5,
TRAM1, ZBTB18, FAM220A, HCRT, NEXMIF, PHLDA3, NCOA7, MYL12A, ARPC1B, FABP9, SRFBP1, OSBPL11, KRT32, CETN2, PSMD1, B9D1, MLXIP, TAFAZZIN, PTOV1, CD19, PIWIL1, RAD52, BCL2L14, IPO11, IGSF11,
NOX3, AGBL4, COMT, IGLL5, BEX2, OSBP, AURKC, SLC25A30, ZNF790, SPATC1, UGT3A2, SEPTIN8, PARP12, TBL1XR1, BTBD10, CTCFL, SRP19, FDX1, KRT10, UBE2B, POP7, SRP9, NACAD, PIF1, TRA2B,
MUC1, GRK2, SEPTIN5, EFEMP1, PSENEN, TSFM, ITSN1, SET, EIF3B, XPO5, NKX3-1, LAPTM5, UBE2J2, UPK3B, FIGLA, IRAK3, EED, OSTF1, SIK2, SH3BP5, MOB2, RORA, PROP1, ENO1, DDX19B,
DIP2C, SERP1, CAPRIN1, MPZL2, MRPL44, BRWD1, RTCA, GAPDHS, COG5, UTRN, C2CD4A, GLRX, ANO7, F12, ZNF681, SPACDR, RFWD3, NICN1, CCDC154, CAT, MAP6, POFUT2, SERPINB3, ZDHHC6, EXOC3L1,
MDGA1, C6, AUP1, IL1RN, MYL6, NFE4, CFH, USP17L20, SULF2, RAB18, DSC2, SLC47A1, MEFV, NCEH1, FAM50A, RRN3, ERAL1, ADRB2, STMN1, CEP290, ALG2, ATP2B1, PDPK1, VAMP8, SARS2,
RECQL4, MTIF2, DICER1, TTLL9, TNRC6B, UBE2E3, VRK2, SEPTIN3, VTI1B, IFRD1, MRPL2, RASAL3, COA1, DUX4L4, POLD1, MMP7, FAAP20, LAPTM4A, FOXP4, FYCO1, PITRM1, HBB, BBOX1, SNED1, HRG,
PRPF39, STAP1, CCDC47, PQBP1, DYNLL2, STEAP2, SPIRE1, IER3, LGI3, NDEL1, BCL3, POLG, SNX30, R3HDM2, MTG2, PLAG1, KRT74, GTF2B, CFAP68, TCEAL2, RFFL, TAGLN2, H2AJ, PRKCSH, STUB1,
RCAN1, SDHC, GABPB2, DENND2A, DDIT3, MRPL39, TECR, ARL13B, NR5A1, PHF6, POLE, SLC26A7, FASTKD2, SMYD2, PPP2R1A, NEK5, CASP3, SPTA1, CENPK, EPHA4, ZNF239, ZNF75D, DCAF5, PI15, DUSP26,
H2BC11, MECOM, DNASE1L1, RFTN1, PCK1, TFPT, IP6K3, DYNC1I2, ELL3, TSSK6, FLT4, OLFM3, GEMIN7, TACC1, TADA2A, TAB3, CCNA1, IFT25, SBDS, TOMM34, HNMT, NCKAP1, PEX3, MAN1A1, MYO7B,
LYST, MRPS25, TNP2, SLC36A2, ADAR, NAGK, ALOX15B, ZBTB40, SPECC1L, AJUBA, DNAJB5, DNAJC1, ZNF418, CENPO, TMEM135, MCCC1, SCAP, RCHY1, PPARG, GOSR2, GDI1, TCEANC, SLC25A31, TREH, IKZF4,
MCUB, CYP2S1, ZFR, SEL1L3, TIGD6, TTC17, CTTNBP2NL, FBF1, GPRC5C, FBP2, NR0B1, SYT8, RUVBL1, LTF, BBIP1, RHEB, NDUFB8, GMDS, TRIM37, NUBP2, TNS1, SEC16A, ABCC11, GAS6, NGB,
NCAPD3, SLC6A14, VAMP7, ELOVL5, WASHC2C, ANAPC4, AGO2, FERMT2, GK2, C1QTNF3, OLIG1, PTTG1IP, TRAPPC12, FANCA, DSE, HSD17B4, ATP10A, DAOA, ZNF878, ABCA3, DIS3, REEP5, VSIG4, NSRP1, MOB1A,
SLC12A9, CMTM6, TATDN2, NCK2, EIF4ENIF1, MOB1B, EZR, GSAP, ZSCAN2, RAB43, SNAP25, HMX2, BTG2, KIF5B, ORMDL2, PTPRD, BUD13, DEFB1, MIS18A, LDHB, TTF1, FOXF1, NRIP1, PHF14, SIRT2,
PDE4DIP, GGH, KIRREL1, FHOD1, IGHMBP2, PLA2R1, GTF2IRD2B, ECHDC2, RAB5C, ANG, CLRN3, HMGB3, CTPS2, DNAJC11, DENND5A, SIX4, TDG, DNAAF1, FUT2, BBS1, LAMA2, HSF1, ZNF557, PARL, ITFG1,
PCNT, ELAVL1, MRPS23, TUBA1A, ACE2, ZDHHC12, GATB, NXF5, BARX1, WDR46, CIPC, ZNF460, VTA1, PFDN2, ZNF70, ISG20, ELP1, HIP1R, FABP4, NPAP1, CASP2, RAB32, PTGDS, PGS1, ATRIP,
MYH2, SYT9, ZNF774, SRF, VRK3, RRM1, DECR2, MT-ATP6, LIN7A, AMOTL1, CNKSR2, FOXJ3, CYLD, SPACA9, RAB3B, CLN6, NOVA1, CPNE2, PSKH1, RYK, TAOK1, DACH1, DYNLRB2, GRIK5, ANKRD1,
ADD1, DDX18, HFM1, SGSM1, ARFRP1, NCAM1, CDC25C, SKIL, WIZ, CRYGC, GZMH, IGF2BP2, ACY3, TENT4B, MR1, P2RY12, FKBP2, KIN, LIN7C, IL33, ZNF860, GCAT, DDHD2, NOP14, UBL3,
PBOV1, SLC35A2, APLF, S100P, FCER2, APOC1, SPATA31H1, CYSRT1, DGKQ, SDHB, PCGF1, PEX26, URI1, GABPB1, HAX1, ARNT, NFATC1, ZNF668, DHODH, FCGBP, ZNF449, MAT2B, UBA5, PDE4D, PRC1,
NCDN, RAB12, FOXD4L6, PTPN13, NPHP3, CYP1A2, SKOR1, ZNF343, ARSD, GLRX2, STMN3, MTREX, TES, CSRP1, MAP3K7CL, PSEN2, BLID, ZNF729, ASS1, TBC1D10A, AVPR1B, JUP, SNTB1, MAZ, ACSL4,
SERGEF, MAL, CTCF, TLE2, IRF7, C16orf78, PHLPP2, LUZP1, ASB9, SMURF1, SREBF2, ZNF551, RNPC3, SAE1, ARPC1A, CTTN, ELP5, SLC25A4, DST, VPS33A, RPP25L, MAN2A1, FATE1, HSPE1, SERINC2,
TAOK2, GSTT1, LRRFIP1, CPOX, SPIB, NAPEPLD, AIMP2, ZC3H14, STK36, ARFGAP2, MED24, LAMC1, ETV7, MANF, MLF2, KIF15, TSPYL5, PNPT1, ISCA2, ANXA4, CAB39, CFL2, GPRC5A, AKAP13, SLC7A6OS,
MARK1, ZNF837, SPAST, PIGH, CPEB4, ATP11B, SSBP3, ZNF25, VAMP5, IFT27, DNAJC14, PTPN21, DUSP2, CD47, ZFYVE27, GNL3, NR4A1, DNAJB1, COPS8, DHX9, CCDC39, CPNE8, ZNF85, PLEKHH3, ZNF701,
TMLHE, TIGD4, LRG1, TIMM44, IFT70B, HMGCS2, BDKRB1, ABCC1, IFI6, ELOVL1, CCNT2, STMN2, BGN, ATP8B4, STK16, ZNF555, BCL6, MARVELD3, STXBP2, GNG12, TULP1, SLC9A1, EHMT2, FGG, MRPL24,
FGD1, TERF2IP, VASP, RBMS2, TCAIM, KDM5C, HRNR, KLK1, ELOF1, USP6NL, CYB5R4, HIP1, GRIK4, KDELR2, ZNF233, MRPS26, DUT, TMEM150B, VPS37D, CSNK1G2, FXR2, ERCC3, YPEL4, LGALS3, FER,
ZNF354A, CLDN3, SERTAD2, WTAP, MRAP, IL1B, PRKCE, KLLN, SOAT2, NDUFS8, EIF3K, PLBD1, SLC35F6, ZMPSTE24, RBM39, SCD, MPP1, CLCN3, LCN1, CFAP298, CPA3, UQCC1, XPO1, POGLUT1, ITGB6,
TSPYL4, DEF6, KHDRBS2, FUNDC2, ZNF417, PLG, RELL1, DLL1, RSRC1, MEF2A, COMMD5, ERLIN2, SOX11, FANCC, NDUFB6, PLEKHH2, GM2A, AKAP8, PNPLA7, HSPB2, HAUS6, COMMD10, SIRT1, SNX16, ARHGAP23,
DNAJA2, YIPF4, EPHA5, CARM1, SYTL2, ZNF135, VPS35, CARTPT, ING1, RPL26L1, NF1, CHST5, SLC1A4, ZNF764, U2SURP, HSPA2, EDF1, BRI3BP, SUCNR1, SEC31A, POR, DDX46, MYH11, GGA3, PRMT6,
RPL13A, CUL7, MMS19, HOGA1, PER3, NMRAL1, CPT1B, RFC5, FNBP1L, ATF7IP, MESP2, FYN, ENTPD4, COPS3, ZNF496, SRPK1, TNS4, BBS12, HAUS2, NAA50, LRRC15, CYP2U1, ATP6V1E1, LOXL4, RRS1,
H1-7, USP17L2, TBPL2, CEP63, MMGT1, RASSF2, RPS6KC1, KIAA0319L, CYP3A5, OSTM1, TCF7L1, IK, ANKRD42, PRDM5, DUXA, POGZ, PPT2, FGF12, BRDT, PKHD1, MRPS35, DBP, NANOG, MCIDAS, ZNF232,
BMP7, MTFR2, SULF1, PTBP1, SYNGR3, RBM4, ALDH1L1, ASTL, SDR39U1, SNAP23, ATG2A, CLK1, CSPP1, CYP11B1, ZNF81, TAGLN3, ZC3HAV1, STRN3, SBSN, ATP1A3, ZSCAN25, OXCT1, TATDN1, CYP2A13, CLEC2D,
BIRC2, TSSK1B, BIRC5, ACP3, SNCA, ZNF587, WDFY1, CLMP, AIF1, CAMP, MDM4, NEMF, EHD2, WIPF2, DYNC2I2, A2M, ZNF566, EME2, CRYM, CLVS2, KRI1, PLAUR, WDR48, PTPN18, HDAC8,
PTRHD1, NUAK2, AVL9, DYNC2LI1, CLPB, PARVA, FIGNL1, INIP, PCSK2, CYP1A1, DUOX2, EZH2, HDAC9, SMNDC1, MRAS, GLOD4, ZNF346, TSPYL2, ATP8B2, ABHD5, KRT19, CXXC1, FAM3B, ATN1, TGFB2,
LDHD, ZNF765, SCN11A, ARHGAP6, METAP1, CNIH4, ZNF223, CA2, ISCA1, GOLPH3, DDRGK1, TDRD3, SFSWAP, BCL10, VPS53, PSMC4, DIP2B, SPEN, RFX2, EML5, ZNF286A, RNASE2, TAP1, SPRY2, SSRP1,
IL6ST, ARSB, MAP1S, POLR2J, RHOBTB3, ARRDC1, SOX2, MARCHF8, ENPP3, ARRB1, ADIPOQ, BICD2, TP53BP1, PSMA8, SYNGR2, C11orf52, FOXD4, MCAM, ARF6, APOBEC3F, IRX3, ZNF500, GAL, MEIOB, CYFIP2,
AQP2, MAP4, TFAP4, CAPG, TXNRD1, IDI2, FKRP, PFN2, LYRM1, MACROH2A1, SEC11A, NLGN3, PPP2R5C, KCNA5, PGAP1, CPNE4, EIF4A1, TSLIG3B, MDH2, CHEK2, PGLYRP1, BRMS1, MYO10, ZKSCAN1, SP110,
RGL4, ZNF304, NAIP, MUS81, TSHZ3, GDA, BTBD7, EXOC8, ARPC5, GPC3, RAB11B, CUBN, DHX38, CCR5, TDP2, FUS, ARHGAP4, COL14A1, ZNF408, KRAS, DNTTIP2, MAPK4, ISG20L2, CCSAP, RAB33A,
NSD2, GBE1, SLIT2, ZFP1, ATP5F1D, BHLHE41, ESPL1, FXN, SCOC, GLRA1, MYO1C, TEPSIN, AKAP17A, RANBP1, VASH1, GET3, CMBL, CENPA, STRADA, KAT2A, PTPN4, DDX28, OCRL, MEX3D, WBP2NL,
MAB21L2, ZNF253, AZIN2, ZFP91, IKBKB, FEZF1, C19orf12, METTL3, ZBED4, PRKAG1, NFASC, PTK2, H2AX, EHD1, TTC28, SEPTIN12, ZKSCAN2, TUBB1, FSD1, AQP9, RSPH1, PSAPL1, TTI2, BTBD2, CEP70,
SPIN2A, SCRT1, TESMIN, DNAJC27, NAT8, PEX11B, THOC6, EPN3, RPL14, MDN1, OPA1, VPS18, UBE2E1, TLN2, HGS, MAP7D3, ALDH18A1, NFX1, HIC2, CMTR1, CIAPIN1, ADO, TMC8, EPB41, SUMO2,
PPIC, SACS, PLA2G2A, FUT4, UGT2B28, UBE2O, RPS6KA4, TNK2, GOLGA5, VPS16, CYS1, CPEB1, IRAK4, ZFY, SMUG1, MBTPS1, BRPF1, TOP3A, EHD4, MAPK10, LAT2, BLMH, ATR, PKN2, PPP1R13B,
ATXN2L, SH3GL2, RFNG, SLC20A2, ZNF324, HORMAD2, CDH16, FOLH1, MIS12, MAP7D1, PA2G4, F7, GATA3, LACRT, H2AC12, ECI2, CST11, CS, ZNF416, TSPAN6, TSSK4
